Set: rhombomere 5
Species: Mus musculus
Database: Enrichr library Allen Brain Atlas
Set type: genes expressed above or below the brain average in a brain structure
Resource: http://www.brain-map.org/

Up-regulated or higher (301):
Adamdec1, Fshb, Il4, Prrg4, Hmx1, Nox1, Bcl10, Il22ra1, Nhlrc1, Gpr84, Siah3, Itpr3, Itga3, Klhl15, Rubcnl, Pkmyt1, Slc24a5, Casp14, Mecom, Ufc1, Stk32a, Rwdd2b, Impg1, Slc6a9, Calhm4,
Lmbr1l, Taf13, Rbm4b, Allc, Cyp27a1, Etfrf1, Usp39, Rel, Ngfr, Ppl, Spsb2, Steap4, Ano4, Gpha2, Nodal, Lias, Elf4, Parp16, Aqp9, Zfp654, Slc18a3, Tchhl1, Tubb4a, Nat2, Slc38a4,
Stk3, Prap1, Klf1, Scaper, Cpap, Crygb, Calcb, Gpr119, Serpina11, TAS2R7, Rpp14, Mtap, LOC81691, Scpep1, Mmp3, Nudt7, Ttc9c, Crbn, Gpr157, Trim8, Snx8, Ube2f, Atpsckmt, Mkks, Mlana,
Tekt5, Kank4, Zcwpw1, Grin3b, Aqp1, Sarm1, Aspg, Rtel1, Hdx, Galm, Slc11a2, Tbx15, Msto1, Zfp503, Tbxas1, Gsta3, Nhlh1, Kif12, Cc2d1b, Tjp3, Ddx59, Gphb5, Otor, Fbxo40, Slc39a14,
Pon3, Cldn2, Prmt3, Pip, Col14a1, Hmox1, Shcbp1, Abcc2, Hsd17b2, Fermt3, Ermp1, Steap1, Pgls, Hspg2, Tmprss11a, Ublcp1, Lmod2, C10ORF11, Pcdhac1, Hcrtr2, Siglec1, Ttn, Plxna3, C1ORF158, Atox1,
DAZ2, Parp2, Bub1, Plcd4, Ms4a5, Taok2, Rnaseh2a, Tonsl, Ncr1, Upf2, Cyp7a1, Ppip5k2, Ttr, Pgr, Cenpq, Glra1, Cnot6, Inhbb, Cdh17, Cyth2, Qprt, Frs3, CST9L, Dbx1, Card9,
Ocm, Bpifb1, Pigh, Sostdc1, Cdca7, Krt16, Slc4a8, Chrna1, Mfsd6l, Ccs, Sord, Stk24, TPD52L3, Fgf15, TAS2R60, Fbxo17, C10ORF88, Ghrh, Trpv4, Tmem190, Fbxo32, Pla2g4a, Pdzd7, Pcyt1b, Wnt8b,
Tbc1d2b, Atp8b1, Il17rc, Popdc3, APOBEC3B, Ccne2, Spr, Nat1, Best2, C12ORF65, Hoxb13, Shh, Pex14, Tsfm, Esyt1, Pdgfrl, Slc25a31, Tll1, Lrrc27, Samd3, Peli3, Ndp, Ttbk2, Bend3, Kcnj13,
Wnt2b, Pgghg, Sigmar1, Tmem17, Plac8, Krt18, Tmem125, Asb14, Hspb2, Cd302, Taf5, Syt15, Eif5a2, Adamtsl5, Agpat3, Tmprss12, Usp42, Tspan32, Tmem207, Esrrb, Sv2c, Pglyrp2, Pilrb1, Pappa, Gstm1,
Fchsd2, Glra4, Folr1, Gjb1, Tas2r146-ps1, Spns3, Wee2, Rap2c, Slc36a4, LOC101929327, Gcsh, Tmed1, Capza3, Gsdme, Slc45a3, Lif, C1ORF74, Bpifc, Tigd4, Lgals1, Alkbh4, Mto1, Entpd3, Ppp2r2b, Cmtm3,
Anln, Blmh, C10ORF10, Gtse1, N4bp2, S100b, Tgfb1i1, Rcbtb2, Irak3, Surf6, Myom3, Ncoa4, Sema3b, Thumpd1, Prrx2, Cysltr1, Cideb, Fnta, Gsdmd, Spp1, Myc, Samd11, Cep70, Slco1c1, Ostn,
Pld1, Napsa, Atp5pf, Kcnj14, Armcx5, Ryk, Nod2, Fancm, Tm7sf2, Casp8ap2, Fbln7, Cdkal1, Pmp22, Mrgprf, Dcun1d1, KIAA1324L, P2rx6, Trdn, Ppcs, Slc35a3, TAS2R41, Kcnq4, Tmcc3, Folr2, Coq7,
Pdlim2

Down-regulated or lower (300):
Adgrl3 Agap2 Ajap1 Akap8l Ankrd39 Anks1b Anks4b Ap2a2 Ap3m2 Arhgap27 Astn1 Atp6v1c1 Atxn2l Barhl2 Bclaf1 Bex1 C12ORF55 C15ORF41 C1qc C2cd2l C4ORF29 C6ORF222 C9ORF142 Hpca Cacna1e
Cacna1g Cacna2d1 Cacnb3 Calb1 Camk2a Camk2b Capn10 Casd1 Ccnk Cd200r1l Cd47 Cdc42bpa Cdk5r1 Cdkl5 Cebpa Celf2 Celf3 Celf4 Celsr3 Chd3 Chrm1 Clip2 Clk1 Clk4 Cnbp
Cnot3 Col25a1 Cpe Cpne7 Cpsf7 Ctxn1 Cxadr Cyp46a1 Cyria Dbn1 Dbr1 Dcaf12l2 Dcaf7 Ddost Ddx17 Ddx5 Ddx6 Dgcr8 Disp3 Dlg4 Dlk2 Dpf1 Dtx3 Eid1 Eif2ak4
Eif4a2 Elmo2 Ereg Erp29 Exd2 Fam117b Fbxl16 Fbxl3 Fbxo22 Fos Fxn Fxr2 Gabbr1 Gap43 Gapdh Gdf1 Gdf6 Glipr1l2 Glod4 Gnai1 Gnai2 Gpi1 Gpm6a Gpr146 Gpr26
Gpr83 Gria1 Gria2 Grik1 Grik2 Grik3 Grik5 Grk3 Grm7 Hectd4 Hmg20a Hmgn1 Hnrnpu Hp1bp3 Hpcal4 Huwe1 Igfbpl1 Igsf8 Il10rb Itm2c Jph4 Kalrn Kcnj9 Kcnn3 Kif24
Krabd3 Kri1 Kynu Lancl1 Lca5 Ldb1 Ldha Leng8 Lhx9 Limd2 Lratd1 Lrrn2 Lrrn3 Luc7l2 Luc7l3 Man2c1 Mansc1 Map2k1 Map3k10 Mapt Mat2a Mcfd2 METTL2A Mib2 Mlf2
Mlph Morf4l2 Mpp2 Msl1 Myt1l Ncald Ncoa5 Nedd4l Nedd8 Nell2 Nherf1 Nktr Nlgn2 Nlgn3 Nnat Nos3 Npy1r Nr1i2 Nrxn1 Ntrk2 Ntsr2 Nxph3 Oaf Ocln Optc
Osgep Pabpn1 Pcdha10 Pcdha4 Pcdhga10 Pcdhga12 Pcdhga8 Pcmtd2 Pcsk1 Pcsk2 Pdxp Pea15a Pes1 Pgrmc1 Phc1 Phf14 Phf3 Pi4ka Pim1 Pisd Plcd3 Ppia Ppic Ppp1r10 Ppp1r1a
Ppp2r2c Prkcg Pkd1 Prm3 Prrc2a Prrc2c Pten Ptpn2 Ptpn5 Ptprn Ptpro Pum2 Qpctl Rab14 Rab21 Rad21 Rapgefl1 Rasal1 Rbm5 Rdh16 Reln Retreg2 Rflnb Rgma Rgs8
Rhbdl1 Cck Rnf114 Rnf25 Rpl17 Rsph4a Rtn1 Rxfp3 Safb Sbf2 Scn2a Scn3b Sdc3 Sdccag8 Sec61a1 Senp2 Serbp1 Sez6l Sfpq Shisa7 Six2 Slc17a9 Slc24a3 Slc25a23 Slc25a38
Slc2a13 Slc30a2 Slc35f4 Smarca1 Snd1 Snx15 Sox12 Sox2 Sp4 Spop Sprn Srsf2 Srsf3 Sub1 Sumo2 Syne1 Syngap1 Synpr Syt1 Tatdn2 Tial1 Timp2 Tmem109 Tmem132a Tnfaip6
Tnrc6b Tob1 Trank1 Trim44 Ttyh3 Tub Txn2 Txndc12 Ubtf Unc5d Unk Usp27x Usp30 Vps13b Vps33a Zer1 Zfp207 Zfp445 Zfp523 Zfp827 Zfyve27 Zmiz2 Zmym3 Zmym5 Zmynd11
